GO term: T-helper 1 type immune response
Species: Sus scrofa
Database: Gene Ontology annotations
Description: An immune response which is associated with resistance to intracellular bacteria, fungi, and protozoa, and pathological conditions such as arthritis, and which is typically orchestrated by the production of particular cytokines by T-helper 1 cells, most notably interferon-gamma, IL-2, and lymphotoxin.
Identifier: GO:0042088
Synonyms: Th1 immune response
Parent terms: is a adaptive immune response based on somatic recombination of immune receptors built from immunoglobulin superfamily domains
Child terms with annotated genes: T-helper 1 cell differentiation (7)
Aspect: biological process
Evidence codes: IBA biological aspect of ancestor; IEA electronic annotation

Genes annotated directly (2):
- RNF121 (ring finger protein 121): involved in, IBA
- IL18 (interleukin 18): involved in, IEA

Further genes annotated to more specific terms (7):
- MTOR (mechanistic target of rapamycin kinase)
- TMEM98 (transmembrane protein 98)
- SPN (sialophorin)
- TBX21 (T-box transcription factor 21)
- SEMA4A (semaphorin 4A)
- IL10 (interleukin 10)
- NFKBIZ (NFKB inhibitor zeta)
